integrin alpha4-beta1 complex
Homo sapiens, Harmonizome dataset COMPARTMENTS Text-mining Protein Localization Evidence Scores

An integrin complex that comprises one alpha4 subunit and one beta1 subunit. (Gene Ontology, GO_0034668)

Set type: cellular component
Association: protein-cellular component associations from automated text-mining of biomedical literature
Measurement: association by text-mining

Genes (81):
ITGA4, VCAM1, FN1, ICAM1, MADCAM1, OR10A4, SELL, TMLHE, ITGA5, THBS2, CD47, CXCL12, PTK2, CD34, EMILIN1, SELE, CSPG4, JAM2, CD44, THBS1, EMILIN2, JAML, IGBP1, SPP1, DPF2,
PIK3C2B, PXN, SELP, CD4, CSHL1, TNF, FUT8, ICAM2, MDK, BEND3, ITGAL, ICAM4, PLBD2, ITGB2, CADM1, CD82, CCL25, ADAM8, FPR1, MIA, CXCR3, FERMT3, APBB1IP, CD151, DOCK2,
PAX3, SELPLG, HPX, MMP9, ADGRL1, CCT4, DOCK5, BCAM, SDC4, CD24, MYF5, CD58, NEDD9, C5AR1, THPO, FYN, FYB1, CXCR4, CCL7, CDR2, CXCR5, EPB41L1, CDR1, CD52, CXCL13,
VAV1, CORO1A, EBF1, IFNB1, ANXA1, TLN1
